HOXC8 (homeobox C8)
Homo sapiens, ChEA3 tissue library, lymphatic

Content: genes co-expressed with the factor in samples of this tissue

Co-expressed genes (300):
ECM1, F3, SNAP25, MEIS3P2, AOX1, COL25A1, HOXC5, MEIS3P1, PFN2, HOXC6, TWIST1, HOXC9, FOXL1, IRX5, ELOVL3, BTC, TRNP1, WNT5A, MT2A, IGFN1, KIAA1755, VGF, BMP1, RP11-834C11.12, TPBG,
RTN4RL1, PKD1, MARVELD1, FN1, LGALS3BP, SYDE1, ALX1, PCDHGA12, TRPC4, PCDHGC5, TIMP1, IL36R, PLEKHA4, PCOLCE, KANK2, CLEC11A, SLC20A1, DLX1, TIMP2, UCN2, DNALI1, PLOD2, TCEAL7, ITGA5, CDKN2A,
CH17-472G23.1, COL5A2, SHC1, RAB34, SLC45A2, BTG4, TMEM59L, CPA4, NPTX2, COL1A2, PDLIM4, POGLUT3, FBLN2, AC004870.5, FKBP10, C1GALT1C1L, PRRX2, EPS8, ZNF560, FZD2, PHLDA2, RGMB, EXTL2, YAP1P1, FOXE3,
CAVIN3, FGFR1, CTSB, PPP2CB, CHPF, PDLIM7, ARSI, TMEM179, SNAI2, TENT5D, GPR62, NIBAN2, GCK, CGB8, PTGES, WLS, S100A13, TEAD1, SATB2, SRPX2, GPC1, CERCAM, CRTAP, PLAAT1, EVA1B,
TFAP2A, ARL9, ANKRD36P1, LOXL2, LIMA1, PKD2, FOXD1, GBX1, MEIS3, CTD-3162L10.5, AC234582.2, RAB23, TUBB3, ITGB5, TRPC1, PYGB, MRC2, FOXL2, HTR7, AC009237.17, AC009238.7, NLGN2, CDKN2B, SGCB, HMGCLL1,
BCL2L2, TPM2, AC009133.22, FBN2, NEFH, FAM162B, FOXC2, GPR39, TUSC3, TEX15, NXF3, SLC66A1LP, ITGA3, DIRAS3, IGFBP6, BAG2, FZD1, CAPN2, CTB-60B18.22, MRAS, MMP28, CFAP300, CD63, DLX2, HOXC10,
SEMA3C, CCDC89, APCDD1L, THY1, CST3, DYNLT5, EVC, PRR16, KIRREL1, FIBCD1, FBLL1, DDR2, MAGED2, KIF7, MAP3K6, RP5-1121H13.1, ARF4, MAGED1, GGTLC4P, NRSN2, CSRP1, ASPH, LAMA1, QPCT, PCDHGC3,
CLMP, TENT5B, RP1-186E20.1, ZCCHC24, FBLIM1, RP11-359E7.3, GALNT5, RTL3, SOX15, IFI6, ACTN1, ANKH, SPATS2L, LMNA, COL6A2, RP11-529A4.4, GLB1L, NLRP10, P3H3, RP11-501C14.7, SPX, MTCL3, FKBP14, COL1A1, GINM1,
BOC, HRH1, LTBP1, PARVA, OLFML3, HSPB1P1, DCBLD2, BIN1, MESP2, GLT8D2, GNAI1, TLR3, KITLG, EFEMP2, HSPB2, NUMBL, RAB13, TAF7L, RPSAP27, CGB7, IFIT1, IGFBP2, ARMCX2, COPZ2, C1orf122,
WNT5B, ZNF454, OSBPL6, SGCE, NCS1, LTBP3, NMNAT2, TNFRSF1A, AC013461.1, TMEM47, EMILIN1, SERPINE1, DSTN, TCEAL3, PLD3, NRCAM, NPTN, KRTAP2-3, TNFRSF12A, LEPROT, BSG, SMIM45, RP11-22C8.1, SRPX, CHST3,
GGT5, DZIP1, HEXB, PPP1R3C, EPDR1, GPX8, ALDH1L2, SPESP1, KRTAP1-5, HSPB2-C11orf52, LY6E, EGFR, IGFBP4, CYBRD1, SH3BGR, OMP, RP11-67P15.1, PPP1R12BP1, PNMA1, ARPC1A, COL7A1, RHBDF1, FERMT2, SCARF2, PDGFC,
STRA6, ZSWIM2, SLC16A8, SVIL, RP11-566K11.2, LAPTM4A, NFIX, CCDC8, MMP14, CDC42BPB, GLIS1, ADM, CYTL1, SMIM10, LHFPL6, NEXN, RP11-136C24.3, NKX2-6, ZNF703, TRAM1L1, MFAP4, POPDC3, TEAD3, NR2F1, RIN1
